GPBP1L1 (GC-rich promoter binding protein 1 like 1)
Homo sapiens, ChEA3 tissue library, lung

Content: genes co-expressed with the factor in samples of this tissue

Co-expressed genes (300):
PKN2, MYSM1, REV1, ZRANB2, MARCHF7, DCAF8, EFCAB14, C2CD5, SF3B1, FOXJ3, ESRP2, DDX17, CXADR, PPP4R3B, ZBTB44, SP3, SLC25A36, GPD1L, OGA, SPIDR, CCNT2, SON, PUM2, IFT80, DMTF1,
PATJ, ZDHHC17, C1orf116, ANKRD13C, PARP14, STAT3, WSB1, RCOR3, AFF1, FCHO2, RNPC3, KLHL24, MYO6, MARF1, PCMTD2, MPP7, PRKAR1A, HIPK3, MAGI3, ADGRF5, RBM26, THRAP3, PRKAA1, FBXL3, HP1BP3,
AFDN, RNF38, GNAQ, CEPT1, ZNF451, OCLN, DYRK1A, ZC3H11A, PPP1R21, ATF2, LUC7L2, SACM1L, PDIK1L, PPP1R13B, TBL1XR1, PI4K2B, SENP6, NFIA, NEBL, MBNL2, TIA1, RBM6, TENT2, KMT5B, MAP3K2,
KDM7A, FNBP1L, RNF169, SLC34A2, SRSF11, SLC40A1, DTX3L, SRSF5, VPS36, CTDSP2, PAXBP1, CASD1, ARRDC3, CD46, ZNF254, ELK4, KIDINS220, OGT, KCNS3, MAOA, PPP2R5A, RAPGEF5, PJA2, RBM39, PARM1,
SLC15A2, PRP4K, SH3D19, PUM1, BRAF, DDX6, NPNT, MTMR3, CTSO, SCAF8, RBM33, SELENOP, ANKHD1, TMEM63A, UBR2, SFTA3, F11R, FNIP2, AHR, CCDC186, ITGB6, MERTK, ATP8A1, LRBA, ITSN2,
MEF2A, PIK3CA, MAP4K3, BLTP1, MPZL2, QKI, NOD1, MECOM, DOCK9, UNC13B, DHCR24, FBXL5, CD302, CGNL1, DOP1A, BMP5, OSBPL9, MBTD1, PHIP, ZNF740, MLLT6, SPATA6, CD2AP, ARGLU1, SMAD4,
PNRC2, WWP2, EML4, DENND6A, SP1, HELZ, NDNF, SOS2, RICTOR, ATP13A4, ANAPC4, ARNT, EPB41L5, PHF3, RAB11FIP1, KMT2C, HLF, RNF144B, FNBP4, ATP2C1, HIPK1, GLUL, TSPAN12, RANBP2, APLP2,
TANC1, CSDE1, ATL2, SORT1, NEK7, STAT2, PRDM2, CERT1, CALCOCO1, UTRN, TTC21B, ZBTB10, GGA2, MYO1D, AQP4, NCOA2, TP53INP1, SMARCA2, ZXDC, RALGAPA2, KHNYN, ZNF33A, EPS15, NUMA1, ATP11A,
DYNC1LI2, N4BP1, CDC50B, ARHGEF26, APPL1, TBCEL, GOLGB1, ZMYM2, MSL2, YTHDC1, KDM2A, ARL5A, ITPR2, UBL3, ENPP4, SMC5, DPYD, SRSF10, VPS13D, ITPR1, NR2C1, GRK3, NR3C2, PIBF1, LTA4H,
MTR, GORAB, USP24, MACF1, ACOX1, AKAP9, PDZD2, RBM25, CDK13, OXR1, SUSD6, DTX4, ARHGAP12, FHIP1A, SPG11, INSR, ZNF704, GAB1, WDR91, CADPS2, CDKL2, DDI2, CTNNB1, LARP4B, ARHGEF7,
TAPT1, GLS, HOOK1, TRIM33, GSAP, TMEM125, ARFGEF1, ZBTB40, LUM, PRPF39, CCNL2, PTPN13, MEF2C, DICER1, FBXO34, CMTR1, SLC25A27, BSDC1, ASH1L, ROS1, ERG, RGL1, RAPH1, NKTR, UBR5,
ASAH1, ERBIN, CHD6, CTNND1, KITLG, IGIP, FAM76B, TNS1, PARP9, MKLN1, KCTD12, ITCH, ABLIM1, MBNL1, SH3YL1, ZNF33B, FCHSD2, NKX2-1, IRX3, WDR26, UBR3, TMEM87A, PPP6R3, NFIB, CDC42
